Organism: Homo sapiens
Source: GeneSigDB
Tissue: Brain
Study organism: Human
Platform: affy_HG-U95Av2
Source paper: PMID 15691381, Table41

Genes (42):
ABCA2, APLP1, APOBEC3G, ARPC4, CBLB, CKB, CREB1, CRELD1, DPP4, EFNB3, EXTL2, FGF9, GGCX, GNG7, HBA1, HBB, HGF, ING3, KIF23, KRIT1, LDHB, MARCHF6, MMP15, NREP, OXSR1,
PARP2, PCGF3, PIK3R1, PIP4K2B, PTGIS, RAB6B, RBM10, RSRP1, SIN3B, SMAD5, SMC2, TSC1, UGCG, VAMP2, XPC, ZMYND8, ZNF91

Signature: Brain_Dilley05_46genes
Table 4. Genes significantly increased in tumors.
